Organism: Homo sapiens
Source: Enrichr library Enrichr Users Contributed Lists 2020
Set type: gene lists contributed by users
Resource: https://maayanlab.cloud/Enrichr

Genes (1026):
ABCC6, ACKR5, ACOXL, ACTN1, ACTRT2, ADAD1, ADAM2, ADAMTS5, ADAMTS8, ADCYAP1R1, ADGRG4, ADIPOR1, AKAIN1, ALG11, ALPG, ALPI, ALPP, AMDHD2, AMIGO2, ANO1, ANO6, ANO7, ANP32E, ANTXR1, ANXA8,
ANXA8L1, APCS, APOC3, APOC4, APOH, ARHGAP23, ARHGAP33, ARL14EPL, ARL15, ARL4A, ARRB1, ASZ1, ATP10A, AVPR1B, AXL, BARHL2, BAZ1B, BCKDK, BCS1L, BECN2, BEND2, BHLHE23, BIRC8, BPIFB3, BSND,
BSPH1, C1GALT1C1, CABS1, CACNG1, CACNG3, CACNG8, CALR, CAPZA3, CARMIL3, CBFA2T2, CC2D2B, CCDC179, CCDC184, CCDC192, CCDC73, CCDC77, CCDC93, CD300LD, CDIPT, CEACAM1, CEACAM18, CEACAM5, CEACAM6, CEACAM7, CELA3A,
CELA3B, CEP250, CETN1, CFAP58, CHAT, CHRM2, CHST7, CHURC1, CLDN17, CLPB, CNGA3, CNIH3, CNN1, CNOT9, CNTNAP2, COL5A3, COPS2, CORT, CPEB1, CPLX3, CPLX4, CPN1, CRTAP, CRYGA, CRYGB,
CSF2, CSH1, CSH2, CSHL1, CSNK1A1, CSTF3, CT45A1, CT45A10, CT45A2, CT45A3, CT45A5, CT45A6, CT45A7, CT45A8, CT45A9, CT47A1, CT47A10, CT47A11, CT47A12, CT47A2, CT47A3, CT47A4, CT47A5, CT47A6, CT47A7,
CT47A8, CT47A9, CT47B1, CT47C1, CTAG1A, CTAG1B, CTAGE1, CTAGE15, CTAGE4, CTAGE6, CTAGE8, CTAGE9, CTNNA1, CYFIP2, CYLC2, CYP17A1, CYP2C18, CYTL1, DAZAP2, DCAF4, DCAF4L1, DCAF4L2, DEFB106A, DEFB106B, DEFB110,
DEFB113, DEFB116, DEFB125, DEFB128, DEFB129, DENR, DGKQ, DIXDC1, DKK3, DLC1, DLG2, DLL1, DMRT1, DNTT, DOCK3, DRD3, DSC3, DSG1, DSG3, DSG4, DTX1, DUSP21, DUSP3, E2F1, EDN3,
EFCAB9, EFHD1, EGR1, EIF5B, EPDR1, EPHA5, EPHB1, EVC2, EXOC7, F11, F13B, FABP1, FADS2, FAM110D, FAM131B, FAM24A, FAM24B, FAM25A, FAM25C, FAM25G, FAM47A, FAM47B, FAM47C, FAM47DP, FARP1,
FARSB, FAT1, FAT2, FAT3, FBN1, FBXO43, FBXO9, FEM1C, FGD1, FGF1, FGF21, FGF22, FGF23, FH, FHDC1, FKBP6, FMO2, FMR1, FMR1NB, FOXB2, FOXR2, FOXRED2, FRG2, FRG2B, FRG2C,
FRZB, FSCB, FSHB, FTMT, FZD7, GABRP, GAD2, GAPDHS, GC, GDF2, GDF3, GFRA4, GH1, GH2, GHRH, GJA10, GJA8, GJD2, GK2, GKN1, GLO1, GLRA2, GLYATL3, GNA11, GNGT1,
GOLGA3, GORASP2, GOT1L1, GP9, GPHRA, GPHRB, GPR119, GPR12, GPR83, GPR87, GRXCR1, GSC2, GTF3C6, GUCA2A, GYPA, GYPB, GYPE, HACE1, HAO1, HARBI1, HAVCR1, HBG1, HBG2, HIF1AN, HMCN2,
HNF1B, HNRNPH3, HORMAD2, HOXD9, HPSE2, HRNR, HSD17B6, HSF2BP, HSPB3, HSPD1, HTR2C, HTR3B, HTR5A, HYAL3, HYDIN, ID3, IER2, IFNA1, IFNA10, IFNA13, IFNA14, IFNA16, IFNA17, IFNA2, IFNA21,
IFNA4, IFNA5, IFNA6, IFNA7, IFNA8, IL17F, IL21, IL31, IL34, IL36RN, ILK, IQCF5, IRGC, IRS4, ITGA5, ITLN1, ITLN2, ITPR1, KAT2A, KBTBD13, KCNA10, KCNH5, KCNJ12, KCNJ18, KCNK16,
KCNK18, KDM6B, KIT, KLF9, KLHL1, KLK5, KLK6, KLK8, KPNB1, KPRP, KRT14, KRT17, KRT26, KRT5, KRT74, KRT77, KRT78, KRTAP10-1, KRTAP10-10, KRTAP10-11, KRTAP10-12, KRTAP10-2, KRTAP10-3, KRTAP10-4, KRTAP10-5,
KRTAP10-6, KRTAP10-8, KRTAP10-9, KRTAP11-1, KRTAP12-2, KRTAP12-3, KRTAP15-1, KRTAP16-1, KRTAP17-1, KRTAP19-1, KRTAP19-3, KRTAP19-5, KRTAP19-6, KRTAP2-1, KRTAP2-2, KRTAP2-3, KRTAP2-4, KRTAP20-2, KRTAP24-1, KRTAP27-1, KRTAP4-1, KRTAP4-11, KRTAP4-12, KRTAP4-3, KRTAP4-5,
KRTAP4-6, KRTAP4-7, KRTAP5-10, KRTAP5-2, KRTAP5-7, KRTAP6-1, KRTAP6-2, KRTAP6-3, KRTAP8-1, KRTAP9-2, KRTAP9-3, KRTAP9-4, KRTAP9-6, KRTAP9-7, KRTAP9-8, KRTAP9-9, LACTBL1, LAMA4, LAMB3, LAMC3, LCE1B, LCE1C, LCE1E, LCE1F, LCLAT1,
LCN10, LCN6, LCN9, LECT2, LELP1, LHX3, LIN28B, LPIN2, LRP4, LRRC10, LRRC30, LRRC57, LRRN3, LY6H, LYPD5, LYZL6, MAGEA1, MAGEA10, MAGEA11, MAGEA12, MAGEA2, MAGEA2B, MAGEA3, MAGEA4, MAGEA6,
MAGEA8, MAGEA9, MAGEA9B, MAGEB5, MAGEB6, MAGEB6B, MAMDC2, MAP10, MAP1A, MAPKAPK5, MARVELD1, MAST3, MBD3L2, MBD3L2B, MBD3L3, MBD3L4, MBD3L5, MC5R, MCM4, MCOLN1, MECP2, MED20, METRN, MIA2, MLC1,
MLXIP, MME, MPRIP, MRAP2, MRGPRX2, MRGPRX3, MROH1, MS4A13, MS4A5, MT1X, MT2A, MTERF3, MTRNR2L1, MTRNR2L10, MTRNR2L11, MTRNR2L13, MTRNR2L2, MTRNR2L3, MTRNR2L4, MTRNR2L5, MTRNR2L7, MVB12B, MYL7, MYO19, NAPG,
NCOA4, NCOA6, NDRG3, NDUFAF5, NDUFB6, NEUROD1, NEUROD2, NEUROD6, NEUROG1, NEUROG2, NHLRC1, NHSL2, NKAIN4, NKX2-1, NKX2-4, NMS, NOBOX, NOP58, NOX4, NPVF, NR1H4, NRN1L, NRSN1, NTF3, NYX,
ODF1, OGFOD1, OOSP2, OR10A2, OR10A4, OR10A5, OR10A6, OR10AG1, OR10G4, OR10G8, OR10G9, OR10H3, OR10H4, OR10J1, OR10J5, OR10K2, OR10S1, OR10T2, OR10Z1, OR11H4, OR12D1, OR12D2, OR13C3, OR13C7, OR13F1,
OR14C36, OR14J1, OR1A1, OR1A2, OR1D2, OR1D4, OR1D5, OR1I1, OR1L4, OR1L6, OR1S1, OR1S2, OR2A2, OR2A5, OR2AP1, OR2D2, OR2D3, OR2F1, OR2F2, OR2H1, OR2J1, OR2J2, OR2J3, OR2K2, OR2M2,
OR2M3, OR2M5, OR2M7, OR2T1, OR2T12, OR2T2, OR2T33, OR2T35, OR2T6, OR2T8, OR2V1, OR2V2, OR2W1, OR2Y1, OR4A15, OR4A5, OR4A8, OR4B1, OR4C11, OR4C15, OR4C3, OR4C46, OR4C5, OR4C6, OR4D10,
OR4D11, OR4D2, OR4E2, OR4F15, OR4F17, OR4F4, OR4F5, OR4F6, OR4K1, OR4K15, OR4K2, OR4K5, OR4L1, OR4M1, OR4M2, OR4M2B, OR4N5, OR4P4, OR4Q3, OR4S2, OR4X2, OR51B2, OR51B6, OR51D1, OR51F2,
OR51G1, OR51G2, OR51H1, OR51M1, OR51S1, OR51T1, OR51V1, OR52A5, OR52D1, OR52E2, OR52J3, OR52L1, OR52L2P, OR52M1, OR52N5, OR52W1, OR5A2, OR5AC1, OR5AK2, OR5AK3P, OR5AN1, OR5AP2, OR5AS1, OR5AU1, OR5B21,
OR5B3, OR5D14, OR5D18, OR5G3, OR5H1, OR5H15, OR5H2, OR5H8, OR5I1, OR5J2, OR5K3, OR5K4, OR5L1, OR5L2, OR5M1, OR5M10, OR5M8, OR5M9, OR5P2, OR5T1, OR6B2, OR6B3, OR6C1, OR6C2, OR6C3,
OR6C6, OR6C70, OR6C75, OR6K2, OR6K6, OR6N1, OR6N2, OR6P1, OR6S1, OR6X1, OR6Y1, OR7A10, OR7A17, OR7A2P, OR7C1, OR7C2, OR7G3, OR8B2, OR8B3, OR8D1, OR8D2, OR8D4, OR8G1, OR8G5, OR8H1,
OR8H2, OR8H3, OR8I2, OR8J2, OR8J3, OR8K1, OR8K5, OR8U1, OR8U9, OR9G1, OR9G4, OR9Q2, ORC2, OSBP2, OXCT2, PAMR1, PAPSS1, PAQR9, PATE1, PCDH18, PDCD2L, PDCL3, PDE5A, PDGFRA, PDIA3,
PDPN, PDX1, PF4, PF4V1, PFKFB3, PI16, PIK3C2G, PLA2G2E, PLAC9, PLCL1, PLP2, PLSCR5, PLXDC1, PLXNA2, PLXNB3, PNN, POLR1B, POLR2K, POM121, POM121B, POM121C, POM121L12, POMT2, POU4F1, POU4F2,
PPIF, PPIG, PPP1R3A, PRB1, PRB2, PRB3, PRB4, PRDM13, PRDM5, PRDM7, PRDM9, PRG3, PRH1, PRH2, PRKG1, PRM3, PROKR2, PRR13, PRR23A, PRR23B, PRR23C, PRR27, PRR32, PRR9, PRSS1,
PRSS2, PRSS3, PRSS38, PRSS3P2, PRSS56, PRSS58, PSAPL1, PSG1, PSG3, PSG4, PSG6, PSG7, PSG8, PSG9, PTER, PTF1A, PTPN2, PTPRZ1, PXN, RAD21L1, RAN, RASD2, RBPMS, REEP6, REG3A,
REG3G, RELN, RFPL1, RFPL2, RFPL3, RFPL4A, RFPL4AL1, RIMS1, RIPPLY2, RNASE11, RNF122, RNF186, RPL18, RPS25, RPS29, RSPO1, RTP1, RUNX1T1, S100A7, S100A7A, S100A7P3, SAMD10, SAMD7, SCN4B, SCP2D1,
SCRT1, SEC11A, SEC61A2, SEMG1, SEMG2, SERPINB12, SERPINB13, SERPINE3, SFRP1, SFXN1, SGMS1, SLC12A7, SLC17A1, SLC18A3, SLC25A17, SLC25A18, SLC26A1, SLC4A1AP, SLCO6A1, SMC3, SNTB1, SOX14, SOX15, SP8, SPACA1,
SPATA19, SPATA31A1, SPATA31A3, SPATA31A5, SPATA31A6, SPATA31A7, SPATA31C1, SPATA31C2, SPATA31D1, SPATA31D3, SPATA31E1, SPATS1, SPDYE4, SPINT4, SPMIP10, SPMIP9, SPO11, SPOPL, SPRR2A, SPRR2B, SPRR2D, SPRR2E, SPRR2F, SPRR2G, SPRY1,
SPZ1, SRPX2, SSX1, SSX2, SSX2B, SSX3, SSX4, SSX4B, SSX5, SSX6P, SSX7, SSX8P, SSX9P, ST13, ST13P4, ST13P5, SULF1, SULT2A1, SULT6B1, TAAR1, TAAR9, TAF1B, TAPBP, TARBP1, TARM1,
TAS2R16, TAS2R19, TAS2R20, TAS2R30, TAS2R31, TAS2R33, TAS2R36, TAS2R39, TAS2R43, TAS2R45, TAS2R46, TAS2R50, TAS2R60, TBC1D7, TBL1X, TBL1Y, TBX15, TCHHL1, TCP11X2, TEX36, TFIP11, TFPI, TGFB1I1, TIE1, TIPARP,
TLX3, TMC7, TMCO5A, TMEM138, TMEM174, TMEM200C, TMEM204, TMEM207, TMEM235, TMEM247, TMEM60, TMEM79, TMPRSS15, TPD52L3, TPM3, TRAPPC6A, TRHR, TRIM40, TRIM43, TRIM43B, TRIM49, TRIM49B, TRIM49C, TRIM49D1, TRIM49D2,
TRIM51, TRIM51G, TRIM60, TRIM64, TRIM64B, TRIM64C, TRIM77, TRMT6, TRPC7, TRPM3, TSC22D1, TSC22D3, TSPAN10, TTL, TUBA1C, TXNDC11, UBAP2, UBE2O, UBE2U, UBE2V2, UBTFL1, UBTFL6, UCMA, UCN3, UGT2A1,
UNC5B, UPF3B, UQCRQ, USP17L1, USP17L10, USP17L11, USP17L12, USP17L13, USP17L15, USP17L17, USP17L18, USP17L19, USP17L2, USP17L20, USP17L21, USP17L22, USP17L24, USP17L25, USP17L26, USP17L27, USP17L28, USP17L29, USP17L3, USP17L30, USP17L4,
USP17L5, USP17L6P, USP17L7, USP17L8, USP44, USP45, UTF1, UXS1, VAX1, VCAN, VDR, VEZF1, VGLL2, VN1R17P, VN1R2, VN1R3, VN1R5, VPREB1, WDR81, WDSUB1, WFDC10A, WFDC10B, WNT2, WNT8B, WNT9B,
XIAP, XPNPEP3, YBX3, ZBTB8A, ZCCHC13, ZFP36L1, ZFP64, ZNF117, ZNF121, ZNF451, ZNF486, ZNF490, ZNF506, ZNF595, ZNF648, ZNF679, ZNF708, ZNF716, ZNF718, ZNF722, ZNF726, ZNF728, ZNF732, ZNF735, ZNF90,
ZNRF4

Gene list: BRCA PROGNOSIS
